# sarcomerogenesis

Organism: Xenopus tropicalis
Source: Gene Ontology annotations
Aspect: biological process
Evidence codes: IBA biological aspect of ancestor

The process in which sarcomeres are added in series within a fiber.

Genes annotated directly (1):
- tcap (titin-cap): involved in, IBA

Identifier: GO:0048769
Synonyms: myofibril production
Parent terms: is a actomyosin structure organization; part of myofibril assembly
